USP17L24 (Homo sapiens): relations recorded in curated interaction databases

USP17L24 interacts with ADAMTS1 (IntAct) [PMID 19615732]; BTF3 (IntAct) [PMID 19615732]; LGMN (IntAct) [PMID 19615732]; NACA4P (IntAct) [PMID 19615732]; UCHL1 (BioGRID) [PMID 32120844]; USP17L2 (IntAct) [PMID 19615732]; USP17L7 (IntAct) [PMID 19615732].